GO term: core-binding factor complex
Species: Danio rerio
Database: Gene Ontology annotations
Description: A heterodimeric transcription factor complex that contains an alpha subunit (Runx1, Runx2 or Runx3 in human) that binds DNA and a non-DNA-binding beta subunit (CBFbeta), and binds to a consensus sequence 5'-YGYGGTY-3' found in several enhancers and promoters; the beta subunit enhances the DNA binding of the alpha subunit.
Identifier: GO:0016513
Synonyms: CBF complex
Parent terms: is a RNA polymerase II transcription regulator complex
Aspect: cellular component
Evidence codes: IBA biological aspect of ancestor; IPI physical interaction

Genes annotated directly (1):
- cbfb (core-binding factor subunit beta): part of, IPI with UniProtKB:Q01196 PMID:11110689; IBA
